# prolyl-tRNA aminoacylation

Organism: Macaca mulatta
Source: Gene Ontology annotations
Aspect: biological process
Evidence codes: IEA electronic annotation

The process of coupling proline to prolyl-tRNA, catalyzed by prolyl-tRNA synthetase. The prolyl-tRNA synthetase is a class-II synthetase. The activated amino acid is transferred to the 3'-OH group of a methionine-accetping tRNA.

Genes annotated directly (1):
- EPRS1 (glutamyl-prolyl-tRNA synthetase 1): involved in, IEA

Identifier: GO:0006433
Parent terms: is a tRNA aminoacylation for protein translation
